Organism: Danio rerio
Source: Gene Ontology annotations
Aspect: molecular function
Evidence codes: IEA electronic annotation

Genes annotated directly: enables, IEA (6):
csad, gad1a, gad2, gad3, hdc, sgpl1

Further genes annotated to more specific terms (25):
- coq4 (coenzyme Q4 homolog (S. cerevisiae))
- mocs1 (molybdenum cofactor synthesis 1)
- npl
- aldob (aldolase, fructose-bisphosphate B)
- si:ch1073-390k14.1 (si:ch1073-390k14.1)
- urad (ureidoimidazoline (2-oxo-4-hydroxy-4-carboxy-5-) decarboxylase)
- hmgcll1
- hoga1 (4-hydroxy-2-oxoglutarate aldolase 1)
- cpdp (CPD photolyase)
- echdc1 (ethylmalonyl-CoA decarboxylase 1)
- pisd (phosphatidylserine decarboxylase)
- tyw1 (tRNA-yW synthesizing protein 1 homolog (S. cerevisiae))
- aldoca (aldolase, fructose-bisphosphate C, a)
- dcph1 (damage control phosphatase 1)
- uxs1 (UDP-glucuronate decarboxylase 1)
- ggcx (gamma-glutamyl carboxylase)
- urod (uroporphyrinogen decarboxylase)
- ppcdc (phosphopantothenoylcysteine decarboxylase)
- mvda (mevalonate (diphospho) decarboxylase a)
- umps (uridine monophosphate synthetase)
- cry-dash (cryptochrome DASH)
- azin1a (antizyme inhibitor 1a)
- aldocb (aldolase, fructose-bisphosphate C, b)
- azin1b (antizyme inhibitor 1b)
- acod1 (aconitate decarboxylase 1)

GO term: carbon-carbon lyase activity
Catalysis of the cleavage of C-C bonds by other means than by hydrolysis or oxidation, or conversely adding a group to a double bond.
Identifier: GO:0016830
Parent terms: is a lyase activity
Child terms with annotated genes: DNA photolyase activity (3); carboxy-lyase activity (18); aldehyde-lyase activity (5); oxo-acid-lyase activity (4); GTP 3',8'-cyclase activity (1)
